Organism: Mus musculus
Source: Enrichr library Allen Brain Atlas
Set type: genes expressed above or below the brain average in a brain structure
Resource: http://www.brain-map.org/

Up-regulated or higher (301):
4933427D14Rik, Abcc6, Adcy5, ADH1C, Adra2a, Ak7, Alcam, Alpl, Ano1, Ano2, Apold1, Aqp8, Arhgap25, Arpc5, Ascl1, Aspm, Atp2b4, Bhlhb9, Bmp2k, C11ORF91, C11ORF96, C12ORF60, C1ORF115, C1ORF189, C1ORF192,
C1qtnf3, C20ORF96, C2ORF40, Cacna1e, Cacna2d2, Cacng5, Cacng8, Carf, Ccdc78, Ccl5, Ccnd2, Cdh11, Cdh8, Cdhr4, Cdkl4, Cemip2, Chn2, Chst10, CHST6, Chst7, Cib1, CLEC18B, Clec5a, Clhc1, Clic4,
Cnmd, Col15a1, Col23a1, Col25a1, Col9a3, Cotl1, Cpne5, Cpne8, Crhr2, Csn3, Csnk1g1, Cuzd1, Cxcl14, Cxcl5, Cxcr4, Cysltr2, Dcstamp, Dek, Dgkb, Dgkg, Diaph1, Dlk2, Dlx2, Dlx6, Dnaaf4,
Dnali1, Dock10, Dock4, Drd2, Dtl, Dynlrb2, Ecel1, Eci1, Efhc1, Efna4, Efs, Elfn1, Eml3, Eno4, Entpd1, Entpd8, Eomes, Ephx2, Eri1, Ezr, F5, Fem1c, Fgd5, Fgfbp1, Foxj1,
Fut7, Gabrg3, Gad1, Gad2, Galnt13, Galr1, Gbx1, Gdpd2, Gfra1, Glp1r, Glt6d1, Gnai1, Gnal, Gnrh1, Gpr153, Gpr3, Gpr6, Gpr88, Gprc5a, Gprin3, Grip1, Grk5, Grtp1, Gstm2, Guf1,
Hacd4, Hc, Heatr1, Heatr6, Hey1, HIST2H3A, Htr1a, Hunk, Id4, Idh2, Il18rap, Il4i1, Ing2, Iqcg, Ivns1abp, Kcng3, Kcnip2, Kcnj2, Kctd12, KIAA1211L, Lipf, Lman1l, Lmnb1, Lpar6, Lratd1,
Lrrc36, Lrrn3, Ltbp1, Ltk, Ly6h, Lypd1, Lzts1, Magel2, Man1a, Map3k1, Mapk15, Ebf3, Matn2, Mc3r, Met, Mfap3, Mfge8, MGC50722, Mid2, Mnx1, Mob3b, Mov10l1, Mrps11, Msrb3, Musk,
Myo10, Myo5b, Mzf1, Naaa, Nab1, Necab2, Nmral1, Nmrk2, Npas2, Nrp2, Nsun7, Nts, Nxph2, Odad2, Odf1, P2rx1, Palmd, Parp4, Pcdhb1, Pde9a, Pex7, Pgap1, Pgls, Phactr2, Pla2g4f,
Plb1, Plch1, Plekha7, Postn, Ppil6, Ppp1r42, Prc1, Prkca, Prkcd, Prkg2, Prlr, Psma8, Ptpdc1, Pus3, Pyy, Rab23, Rabif, Ralyl, Rarres2, Reg3a, Reg4, Rerg, Rest, Rgs2, Rgs20,
Rhbdl3, Rhpn1, Ripor2, Ripor3, Rnf20, S1pr1, Saxo4, Scarf1, Scgb3a2, Scn3a, Scn5a, Sema5a, Serinc5, Sh2d6, Shisa6, Slc10a2, Slc12a1, Slc22a2, Slc32a1, Slc35f1, Slc8a1, Smurf2, Snx5, Sowaha, Sox2,
Sp8, Spata18, Spg21, Spock3, Srebf1, Sst, STRA13, Sulf2, Syt14, Syt4, Tbk1, Tceanc, Tcf12, Polk, Tfpi2, Tgfb2, Thbs4, Thrb, Tiam2, Tm4sf20, Tmem131l, Tmem212, Tnfsf15, Tpd52l1, Tpo,
Tprkb, Trhde, Trim40, Trp53, Trpc4, Trpm3, Tspan4, Ttc21a, Ttc23l, Ttll8, Uhrf2, Unc5cl, Unc79, Usp42, Uts2, Vwde, Whrn, Wif1, Xkr9, Xpr1, Zdbf2, Zdhhc7, Zfp521, Zic1, Zic2,
ZNF205

Down-regulated or lower (300):
Aaas, Abcc10, Abcf1, Acer2, Acsm3, Adgrg2, Adpgk, Aen, Agap1, Alkbh2, Alkbh5, Als2cl, Anapc1, Ankrd33, Ankrd9, Aoah, Ap4b1, Areg, Arhgap24, Arhgdig, Arl4c, Arl6ip4, Armc7, Arsa, Asb13,
Asprv1, Atmin, Bcl7b, Bend6, Bfar, Blmh, C1ORF116, C1ORF198, C1ORF216, C9ORF156, Cacna1c, Capn3, Carmil2, Cavin2, Ccdc102a, Ccdc127, Ccdc22, Ccdc63, Ccdc8, Ccdc82, Ccr7, Cct8, Cdk2ap1, Cenpl, Chchd7,
Ciao1, Ciapin1, Clasp1, Coasy, Cpne1, Crebl2, Crybb1, Csnk1g2, Csrnp1, Csrp3, Cytl1, Dcps, Ddi2, Ddx56, Def6, Dele1, Dennd4b, Denr, Dexi, Dffa, Dgcr2, Dhcr7, Dnajc12, Dnajc25, Dqx1,
Dscam, Dtx3l, Edf1, Ei24, Eif3f, Epm2a, Erbb2, Extl2, Fam168b, Fam199x, Fam89b, Fat1, Fbxo2, Fnip2, Frmpd1, Fsd1l, Fsd2, Fstl3, Fzd9, Gal3st4, Galnt11, Gas2, Gbf1, Gcsh, Ggct,
Gle1, Glis2, Glrx5, Gls2, Gng3, Golt1b, Gpatch3, Gpr157, Gpr61, Gpr68, Gpr75, Gps2, Greb1, Guca2b, Haus8, Hax1, Hdhd2, Hgsnat, Hlcs, Hmox2, Hnrnph2, Hps3, Hps6, Idi1, Ikbkb,
Irf9, Jam2, Jrk, Kcnc4, Kcnn1, KIAA0895, Kif26b, Kif3c, Kif7, Klhl1, Lamtor2, Letm1, Lig1, Lrrc49, Lrrn4cl, Ltbp3, Lypd6b, Lypla2, Lyrm1, Lysmd2, Mapk9, Marchf2, Mastl, Mettl6, Mgarp,
Mlec, Mob1b, Mob2, Mon1a, Mrgprx2, Mrpl39, Mrpl51, Mrps18b, Mrps25, Mrps27, Mta3, Mtf1, Mul1, Mybph, Myo1c, Mypn, Naa10, Ndufb2, Ndufb3, Nfkbie, Nit2, Nkain1, Nkrf, Nlrp10, Nop53,
Nsun5, Nudt9, Numa1, Obscn, Opa3, Optn, Paqr7, Pars2, Pcdha7, Pcdhb12, Pctp, Pdk3, Pfdn2, Pklr, Plk1, Pno1, Pnpla7, Poglut1, Pole3, Pomp, Ppp4r1, Prmt7, Prpf8, Prph, Prrg2,
Psmd10, Psmf1, Ptpn22, Pxn, Rab9b, Rad54l2, Rap1gap2, Rara, Rassf5, Rbks, Rbm38, Rbm8a, Rigi, Rmi1, Rnd1, Rnf170, Romo1, Rpa1, Rps6ka6, Rrp12, Rsrc1, Rtn2, Sall2, Scel, Scx,
Sdhd, Sdr39u1, Sdsl, Sec11c, Aig1, Sgpp2, Sh2d3c, Siglece, Sirt3, Sirt5, Slbp, Slc22a5, Slc25a33, Slc35h1, Slc38a1, Slc38a7, Slc39a13, Slc9a8, Smcr8, Snap91, Soat2, Sord, Sox21, Spag1, Spire2,
Spp2, Spry1, Stk35, Stxbp1, Svip, Tas2r139, Tbc1d10b, Tbxas1, Tcerg1, Tex2, Tfb1m, Timm8a1, Tle6, Tlx3, Tmed4, Tmem134, Tmem143, Tmem147, Tmem14c, Tmprss4, Tnfrsf12a, Tsen2, Ttc33, Ttc4, Txndc15,
Ubac1, Ubash3b, Ube3b, Ubr4, Ubxn8, Uck2, Usp32, Usp8, Vamp1, Vps18, Vwc2, Wnt1, Yars1, Ywhah, Zbp1, Zbtb24, Zc3hc1, Zcchc2, Zfhx4, Zfp106, Zfp512, Zkscan6, ZNF358, ZNF383, Zzef1

Gene list: mantle zone of StrSe
